GO term: polyprenyl diphosphate synthase complex
Species: Sus scrofa
Database: Gene Ontology annotations
Description: A complex that possesses polyprenyl diphosphate synthase activity involved in the synthesis of the isoprenoid chain of ubiquinone whose length varies between organisms.
Identifier: GO:0032476
Parent terms: is a transferase complex
Child terms with annotated genes: heterotetrameric polyprenyl diphosphate synthase complex (1); dehydrodolichyl diphosphate synthase complex (2)
Aspect: cellular component
Evidence codes: IBA biological aspect of ancestor

Genes annotated directly (1):
- PDSS1 (decaprenyl diphosphate synthase subunit 1): part of, IBA

Further genes annotated to more specific terms (2):
DHDDS NUS1
